clathrin coat of coated pit
Schizosaccharomyces pombe, Gene Ontology annotations

The coat found on coated pits and the coated vesicles derived from coated pits; comprises clathrin and the AP-2 adaptor complex.

Identifier: GO:0030132
Parent terms: is a clathrin coat; is a plasma membrane protein complex; part of clathrin-coated pit
Child terms with annotated genes: AP-2 adaptor complex (4)
Aspect: cellular component
Evidence codes: IEA electronic annotation

Genes annotated directly (2):
- chc1 (clathrin heavy chain Chc1): part of, IEA
- clc1 (clathrin light chain Clc1): part of, IEA

Further genes annotated to more specific terms (4):
apl1, apl3, apm4, aps2
